Organism: Homo sapiens
Source: Harmonizome dataset COSMIC Cell Line Gene Mutation Profiles
Set type: cell line
Association: gene-cell line associations by mutation of gene in cell line
Measurement: gene mutation by data aggregation

Genes (262):
SPRED1, TRPM7, FAM153B, USH1C, EFTUD2, MASP1, SMG8, KIAA1671, COL11A1, LRRC30, NEB, AFF1, CELSR1, DTX3, TJP3, MYH10, TEX15, HIVEP3, KLHDC7A, MYH4, DOCK8, PLA1A, POM121L12, TANC2, MYBPC1,
KRTAP9-7, NLRC5, ZNF317, PCBP1, RFC4, PCMTD1, DCBLD2, PPP1R12A, KIF1B, PTGER4, DNAH5, SLC18A1, C2CD3, SEMA6D, SPOCK1, NSD1, DPP6, OR2L2, ITGA2, RIC8A, DGKZ, CCT4, MUC3B, NF1, SSH2,
KPNA5, TAFA5, TSGA10IP, TIMM44, C1QTNF2, IFIT3, SI, MUC5AC, TAX1BP1, RAD50, KRTAP5-2, PUM1, UNC45B, ATAD1, PLXND1, LRRIQ1, OR2T2, ATRX, WDR87, ANKRD44, FMN2, SLC6A17, SLC16A14, MMRN1, EXOC4,
SLC35A4, NAA25, TKFC, RABGAP1, DMP1, SLC7A4, DEF6, PAPPA2, SSH1, CYC1, ARSF, L3MBTL3, NANS, TRIM16, P2RX2, NRP2, KCNK16, ATP6V1B1, ZNF831, RFWD3, UBASH3A, C8A, CHORDC1, RNF133, DOCK7,
ROBO1, SND1, MOB3B, RAD54L, TDRD9, SACS, PAFAH1B2, SVEP1, DNAH2, SLC6A12, LPA, MUC5B, MAST2, ADRA2B, SIGLEC11, LRP1, CD47, PTPN5, RIC1, SH3RF3, TMEM210, PI16, RBM12, TAS2R31, CLTCL1,
EPX, CDKAL1, DNAH7, SPATA31D4, ZXDC, TNN, ATG4B, USP34, HOXD3, ARHGAP45, ZNF257, MUC3A, NOTCH2, SRCAP, PRR14, ZNF354C, AHNAK2, ZNF655, HEPACAM2, PDE4DIP, SH3RF1, TRPM3, OSBP, CLEC6A, ALDH18A1,
PIGL, DNAH9, AP3B1, TRIM37, ADAMTSL2, LOXHD1, SYNE2, MYH6, NLRP13, RPS6KC1, XPC, AFF3, MUC6, CCDC85A, SAP130, ZNF398, OR2D2, TACC3, PCED1A, TAOK2, CFDP1, SLC44A3, SLC9A3, METTL2B, EPHX2,
FAM193B, IL36RN, ACAT2, DPP3, UGT2B11, SEC16A, SLC16A9, CRISP1, KRT75, HMGCL, SLC2A13, MED13L, EPHA3, VAV3, MUC12, DOCK10, FOXM1, PTEN, TLR4, SPATA7, SPNS1, MYO16, SMG6, MCF2L, USP18,
SALL3, ANKRD23, GK2, MYLK, HOOK1, NIPAL2, RASL11B, MZF1, UGT2A1, HHIP, HEXA, OR52K2, BICC1, ANKRD36C, SEMA4F, RIOK3, PCDHB13, RTEL1, PHC1P1, ZNF800, EFCAB8, RABL2A, CWC25, ULK1, EEF1DP1,
TOMM40, ZNF408, ERCC6, SETMAR, ELMOD3, OTOF, WDR19, ZGPAT, ZFHX3, TCF20, CAMLG, CCDC81, LILRB1, UGT2B15, SIGLEC8, CABLES1, PCM1, SPATA31D1, SHARPIN, USP28, CARD14, SQLE, TSPOAP1, DHX33, COL16A1,
NPRL3, RBM42, THNSL2, ARID3A, FCGBP, ATP8A1, MED18, RBM39, TRAF7, TUBGCP6, PPP3CA, VGLL2

Set: U-87-MG
Human, Caucasian, brain, glioblastoma-astrocytoma cell line Morphology: epithelial-like; Species: human, Caucasian female 44 years old; Tissue: brain; Tumor: glioblastoma-astrocytoma. (BRENDA Tissue and Enzyme Source Ontology, BTO_0002036)
